# exocytosis

Organism: Candida tropicalis MYA-3404
Source: Gene Ontology annotations
Aspect: biological process
Evidence codes: IEA electronic annotation

A process of secretion by a cell that results in the release of intracellular molecules (e.g. hormones, matrix proteins) contained within a membrane-bounded vesicle. Exocytosis can occur either by full fusion, when the vesicle collapses into the plasma membrane, or by a kiss-and-run mechanism that involves the formation of a transient contact, a pore, between a granule (for example of chromaffin cells) and the plasma membrane. The latter process most of the time leads to only partial secretion of the granule content. Exocytosis begins with steps that prepare vesicles for fusion with the membrane (tethering and docking) and ends when molecules are secreted from the cell.

Genes annotated directly: acts upstream of or within, IEA (6):
- CTRG_06241 (F-box protein)
- SEC10 (exocyst subunit)
- SEC4 (Rab family GTPase)
- SEC3 (GTP-Rho binding exocyst subunit)
- RCY1 (Rcy1p)
- EXO70 (GTP-Rho binding exocyst subunit)

Identifier: GO:0006887
Synonyms: vesicle exocytosis
Parent terms: is a vesicle-mediated transport; is a secretion by cell
